GO term: dUTP biosynthetic process
Species: Danio rerio
Database: Gene Ontology annotations
Description: The chemical reactions and pathways resulting in the formation of dUTP, deoxyuridine (5'-)triphosphate.
Identifier: GO:0006229
Synonyms: dUTP anabolism; dUTP biosynthesis; dUTP formation; dUTP synthesis
Parent terms: is a deoxyribonucleoside triphosphate biosynthetic process; is a pyrimidine deoxyribonucleoside triphosphate biosynthetic process; is a pyrimidine deoxyribonucleotide biosynthetic process; is a dUTP metabolic process
Aspect: biological process
Evidence codes: ISS sequence or structural similarity

Genes annotated directly (1):
- cdadc1 (cytidine and dCMP deaminase domain containing 1): involved in, ISS
